Organism: Homo sapiens
Source: Probes & Drugs

Targets (9):
- CHRM1 (cholinergic receptor muscarinic 1): agonist; biochemical pActivity 4.0; cellular pActivity 4.58
- CHRM2 (cholinergic receptor muscarinic 2): biochemical pActivity 7.01
- CHRM3 (cholinergic receptor muscarinic 3): biochemical pActivity 7.01
- CHRM4 (cholinergic receptor muscarinic 4): biochemical pActivity 7.01
- CHRM5 (cholinergic receptor muscarinic 5): biochemical pActivity 7.01
- GPM2: biochemical pActivity 5.92
- GPM3: biochemical pActivity 5.64
- LMNA (lamin A/C): biochemical pActivity 5.25
- MAPT (microtubule associated protein tau): biochemical pActivity 5.8

Compound: BETHANECHOL
